Relations of Homo sapiens FAM167A in curated interaction databases, through Pathway Commons

FAM167A interacts with ANAPC5 (BioGRID) [PMID 33961781]; APPL1 (IntAct/BioGRID) [PMID 28514442, 33961781]; ARHGAP35 (BioGRID) [PMID 33961781]; ARHGAP4 (BioGRID) [PMID 33961781]; BBS2 (BioGRID) [PMID 33961781]; BCAS2 (IntAct/BioGRID) [PMID 28514442, 33961781]; CARD10 (IntAct/BioGRID) [PMID 28514442, 33961781]; CCDC102A (IntAct/BioGRID) [PMID 28514442, 33961781]; CCDC122 (IntAct/BioGRID) [PMID 28514442, 33961781]; CCDC18 (IntAct/BioGRID) [PMID 28514442, 33961781]; CCDC22 (IntAct/BioGRID) [PMID 28514442, 33961781]; CCDC93 (IntAct/BioGRID) [PMID 28514442]; CCZ1 (BioGRID) [PMID 33961781]; CCZ1B (BioGRID) [PMID 33961781]; CDC42BPA (IntAct/BioGRID) [PMID 28514442, 33961781]; CDC42BPB (IntAct/BioGRID) [PMID 28514442, 33961781, 35271311]; CDC42BPG (IntAct/BioGRID) [PMID 28514442, 33961781]; CDC42EP1 (BioGRID) [PMID 33961781]; CENPF (IntAct/BioGRID) [PMID 28514442]; CEP250 (IntAct/BioGRID) [PMID 28514442, 33961781]; CEP44 (IntAct/BioGRID) [PMID 28514442, 33961781]; CEP55 (IntAct/BioGRID) [PMID 28514442, 33961781]; CNTRL (IntAct/BioGRID) [PMID 28514442, 33961781]; COMMD1 (IntAct/BioGRID) [PMID 28514442, 33961781]; COMMD3 (IntAct/BioGRID) [PMID 28514442, 33961781].
FAM167A interacts with COMMD8 (IntAct/BioGRID) [PMID 28514442, 33961781]; COQ8A (IntAct) [PMID 32814053]; CYFIP2 (BioGRID) [PMID 33961781]; DCP1B (IntAct/BioGRID) [PMID 28514442, 33961781]; DTNA (IntAct/BioGRID) [PMID 28514442, 33961781]; DTNB (IntAct/BioGRID) [PMID 32296183]; EDC3 (BioGRID) [PMID 33961781]; EIPR1 (BioGRID) [PMID 33961781]; FAAP100 (IntAct/BioGRID) [PMID 28514442, 33961781]; FANCA (BioGRID) [PMID 33961781]; FBXW7 (BioGRID) [PMID 33658012]; GMCL1 (IntAct/BioGRID) [PMID 25416956, 28514442, 31515488, 32296183, 33961781]; HARS2 (IntAct/BioGRID) [PMID 28514442, 33961781]; HAUS1 (IntAct/BioGRID) [PMID 28514442, 33961781]; HAUS4 (BioGRID) [PMID 33961781]; HAUS5 (BioGRID) [PMID 33961781]; HIP1 (IntAct) [PMID 32814053]; HOOK2 (BioGRID) [PMID 33961781]; HPS3 (BioGRID) [PMID 33961781]; HSPA9 (IntAct/BioGRID) [PMID 28514442]; HTT (IntAct) [PMID 32814053]; IFFO1 (IntAct/BioGRID) [PMID 28514442, 33961781]; IFT122 (BioGRID) [PMID 33961781]; IFT140 (BioGRID) [PMID 33961781]; IFT56 (BioGRID) [PMID 33961781].
FAM167A interacts with IQGAP3 (BioGRID) [PMID 33961781]; IQSEC1 (BioGRID) [PMID 33961781]; KTN1 (IntAct/BioGRID) [PMID 28514442]; LAMP2 (IntAct) [PMID 32814053]; LIN9 (IntAct/BioGRID) [PMID 28514442, 33961781]; MAP7 (BioGRID) [PMID 33961781]; MARCHF7 (BioGRID) [PMID 33961781]; MCM8 (IntAct/BioGRID) [PMID 28514442]; METTL13 (BioGRID) [PMID 33961781]; MIA3 (IntAct/BioGRID) [PMID 28514442, 33961781]; MID1 (IntAct/BioGRID) [PMID 28514442, 33961781]; MORC4 (IntAct/BioGRID) [PMID 28514442, 33961781]; MTUS1 (BioGRID) [PMID 33961781]; NDE1 (IntAct/BioGRID) [PMID 28514442, 33961781]; NEFM (IntAct/BioGRID) [PMID 28514442, 33961781]; NEK9 (BioGRID) [PMID 33961781]; NES (IntAct/BioGRID) [PMID 28514442, 33961781]; NPHP3 (IntAct/BioGRID) [PMID 28514442, 33961781]; NYNRIN (IntAct/BioGRID) [PMID 28514442, 33961781]; PGAM2 (BioGRID) [PMID 33961781]; PI4K2B (BioGRID) [PMID 33961781]; PLEKHG4 (IntAct/BioGRID) [PMID 28514442, 33961781]; PPIP5K1 (BioGRID) [PMID 33961781]; PPL (BioGRID) [PMID 33961781]; PPP3CA (IntAct/BioGRID) [PMID 32296183].
FAM167A interacts with PRKCG (IntAct) [PMID 32814053]; PRPF19 (IntAct/BioGRID) [PMID 28514442, 33961781]; PRPF40A (IntAct) [PMID 32814053]; PRPH (IntAct/BioGRID) [PMID 28514442, 32814053, 33961781]; RABEP2 (IntAct/BioGRID) [PMID 28514442, 33961781]; RECQL4 (BioGRID) [PMID 33961781]; RICTOR (BioGRID) [PMID 33961781]; SAV1 (BioGRID) [PMID 33961781]; SH3KBP1 (BioGRID) [PMID 33961781]; SHTN1 (IntAct/BioGRID) [PMID 28514442, 33961781]; SMG8 (BioGRID) [PMID 33961781]; SNAP29 (BioGRID) [PMID 33961781]; SNTB2 (BioGRID) [PMID 33961781]; TANGO6 (BioGRID) [PMID 33961781]; TNIP1 (BioGRID) [PMID 33961781]; TSPAN2 (BioGRID) [PMID 33961781]; TUBA1A (BioGRID) [PMID 33961781]; TXLNB (IntAct/BioGRID) [PMID 32296183]; UBE3A (IntAct/BioGRID) [PMID 28514442, 33961781]; UTRN (IntAct/BioGRID) [PMID 28514442, 33961781]; VPS16 (IntAct/BioGRID) [PMID 28514442, 33961781]; VPS18 (BioGRID) [PMID 33961781]; WASHC5 (BioGRID) [PMID 33961781]; WDR59 (BioGRID) [PMID 33961781]; ZNFX1 (BioGRID) [PMID 33961781].
FAM167A interacts with ZNG1A (IntAct/BioGRID) [PMID 28514442, 33961781]; ZWINT (IntAct/BioGRID) [PMID 28514442, 33961781].